# Lesch-nyhan syndrome

Organism: Mus musculus
Source: miEAA, MNDR precursor

microRNAs (5):
mmu-mir-106a, mmu-mir-106b, mmu-mir-17, mmu-mir-20a, mmu-mir-93
